# S-(hydroxymethyl)glutathione dehydrogenase (NAD+) activity

Organism: Escherichia coli K-12
Source: Gene Ontology annotations
Aspect: molecular function
Evidence codes: EXP inferred from experiment; IEA electronic annotation

Catalysis of the reaction: S-(hydroxymethyl)glutathione + NAD+ = S-formylglutathione + NADH + H+.

Genes annotated directly (1):
- frmA (S-(hydroxymethyl)glutathione dehydrogenase): enables, EXP PMID:1731906; IEA

Identifier: GO:0106322
Parent terms: is a S-(hydroxymethyl)glutathione dehydrogenase [NAD(P)+] activity
